Treponema pallidum subsp. pallidum str. Nichols: curated Gene Ontology annotations
Source: UniProt-GOA
Evidence codes: EXP inferred from experiment; IDA direct assay; IPI physical interaction; ISA sequence alignment; ISS sequence or structural similarity

cell outer membrane (cellular component, GO:0009279)
- tp92 (Putative outer membrane protein assembly factor TP_0326): located in, EXP PMID:25825429; located in, EXP PMID:21488980
- TP_0453 (Outer membrane protein TP0453): located in, EXP PMID:16159783

cytoplasm (cellular component, GO:0005737)
- cfpA (Cytoplasmic filament protein A): part of, IDA PMID:8655496
- dnaN (Beta sliding clamp): located in, ISS
- eda (2-dehydro-3-deoxy-phosphogluconate aldolase): located in, ISS
- udp (Uridine phosphorylase): located in, ISS

periplasmic space (cellular component, GO:0042597)
- flaA (Flagellar filament outer layer protein): located in, EXP PMID:25825429
- troA (Zinc-binding protein TroA): located in, ISS
- TP_0034 (Putative metal-binding protein TP_0034): located in, ISS

plasma membrane (cellular component, GO:0005886)
- yajC (Sec translocon accessory complex subunit YajC): located in, ISS
- apbE (FAD:protein FMN transferase): located in, ISS

2-dehydro-3-deoxy-phosphogluconate aldolase activity (molecular function, GO:0008675)
- eda: enables, ISS

3'-5' DNA helicase activity (molecular function, GO:0043138)
- recG (ATP-dependent DNA helicase RecG): enables, ISS

5'-3' DNA helicase activity (molecular function, GO:0043139)
- dnaB (Replicative DNA helicase DnaB): enables, ISS

ATP hydrolysis activity (molecular function, GO:0016887)
- recG: enables, ISS
- soj (Chromosome-partitioning ATPase Soj): enables, ISS
- dnaB: enables, ISS

NAD binding (molecular function, GO:0051287)
- gap (Glyceraldehyde-3-phosphate dehydrogenase): enables, ISS

NAD+ synthase (glutamine-hydrolyzing) activity (molecular function, GO:0003952)
- nadE (Putative glutamine-dependent NAD(+) synthetase): enables, ISS

adenosylhomocysteine nucleosidase activity (molecular function, GO:0008782)
- mtnN (5'-methylthioadenosine/S-adenosylhomocysteine nucleosidase): enables, ISS

flavin transferase activity (molecular function, GO:7770036)
- apbE: enables, ISS

glyceraldehyde-3-phosphate dehydrogenase (NAD+) (phosphorylating) activity (molecular function, GO:0004365)
- gap: enables, ISS

glycine-tRNA ligase activity (molecular function, GO:0004820)
- glyQS (Glycine--tRNA ligase): enables, ISS

methylthioadenosine nucleosidase activity (molecular function, GO:0008930)
- mtnN: enables, ISS

peptidyl-prolyl cis-trans isomerase activity (molecular function, GO:0003755)
- slyD (FKBP-type peptidyl-prolyl cis-trans isomerase SlyD): enables, IDA PMID:16388577

protein binding (molecular function, GO:0005515)
- rlmN (Probable dual-specificity RNA methyltransferase RlmN): enables, IPI with UniProtKB:O83970 PMID:18509523
- TP_0050 (Phosphoribosyltransferase domain-containing protein): enables, IPI with UniProtKB:O83097 PMID:18509523
- TP_0183 (Uncharacterized protein TP_0183): enables, IPI with UniProtKB:O83047 PMID:18509523; enables, IPI with UniProtKB:O83634 PMID:18509523
- dnaX (DNA polymerase III subunit gamma/tau): enables, IPI with UniProtKB:O83097 PMID:18509523; enables, IPI with UniProtKB:O83107 PMID:18509523
- dnaA (Chromosomal replication initiator protein DnaA): enables, IPI with UniProtKB:O83097 PMID:18509523; enables, IPI with UniProtKB:O83213 PMID:18509523
- TP_0004 (Uncharacterized protein TP_0004): enables, IPI with UniProtKB:O08399 PMID:18509523
- nusA (Transcription termination/antitermination protein NusA): enables, IPI with UniProtKB:O83538 PMID:18509523
- dnaB: enables, IPI with UniProtKB:O83047 PMID:18509523; enables, IPI with UniProtKB:O83089 PMID:18509523; enables, IPI with UniProtKB:O83130 PMID:18509523
- TP_0526 (RNA helicase): enables, IPI with UniProtKB:O83862 PMID:18509523
- gyrB (DNA gyrase subunit B): enables, IPI with UniProtKB:O83050 PMID:18509523
- TP_0092 (RNA polymerase sigma-24 factor (RpoE)): enables, IPI with UniProtKB:O83097 PMID:18509523
- sbcD (Nuclease SbcCD subunit D): enables, IPI with UniProtKB:O83213 PMID:18509523

protein dimerization activity (molecular function, GO:0046983)
- glyQS: enables, ISS

pyruvate, phosphate dikinase activity (molecular function, GO:0050242)
- ppdK (Pyruvate, phosphate dikinase): enables, ISS

tRNA dihydrouridine synthase activity (molecular function, GO:0017150)
- dus (Probable tRNA-dihydrouridine synthase): enables, ISS

uridine phosphorylase activity (molecular function, GO:0004850)
- udp: enables, ISS

bacterial-type flagellum-dependent swarming motility (biological process, GO:0071978)
- TP_0726 (Flagellar protein (FlbD)): involved in, ISA PMID:29061663

protein refolding (biological process, GO:0042026)
- slyD: involved in, IDA PMID:16388577
